# Type IA spiral ganglion neuron, Brain

Organism: Mus musculus
Source: CellMarker 2.0
Tissue: Brain
Condition: normal

Marker genes (188):
- 1700025G04Rik: single-cell sequencing (PMID 30078709)
- 2510009E07Rik: single-cell sequencing (PMID 30078709)
- A330074K22Rik: single-cell sequencing (PMID 30078709)
- Actn2: single-cell sequencing (PMID 30078709)
- Adamts5: single-cell sequencing (PMID 30078709)
- Afap1l1 (actin filament associated protein 1-like 1): single-cell sequencing (PMID 30078709)
- Aldh5a1: single-cell sequencing (PMID 30078709)
- Alpk2: single-cell sequencing (PMID 30078709)
- Apba2: single-cell sequencing (PMID 30078709)
- Arc: single-cell sequencing (PMID 30078709)
- Arhgap19: single-cell sequencing (PMID 30078709)
- Arhgap20: single-cell sequencing (PMID 30078709)
- Arhgap22: single-cell sequencing (PMID 30078709)
- Arhgdig: single-cell sequencing (PMID 30078709)
- Arhgef3: single-cell sequencing (PMID 30078709)
- Asap2: single-cell sequencing (PMID 30078709)
- B3gat1: single-cell sequencing (PMID 30078709, 30078710)
- Bag3: single-cell sequencing (PMID 30078709)
- Ca2 (carbonic anhydrase 2): single-cell sequencing (PMID 30078709)
- Cachd1: single-cell sequencing (PMID 30078709)
- Cacna1b: single-cell sequencing (PMID 30078709)
- Cacna1h: single-cell sequencing (PMID 30078709)
- Cacna2d1: single-cell sequencing (PMID 30078709)
- Cacna2d2 (calcium channel, voltage-dependent, alpha 2/delta subunit 2): single-cell sequencing (PMID 30078709)
- Calb2 (calbindin 2): single-cell sequencing (PMID 30078709, 30078710)
- Carhsp1: single-cell sequencing (PMID 30078709)
- Cd24a: single-cell sequencing (PMID 30078710)
- Cd63: single-cell sequencing (PMID 30078709)
- Cdh22: single-cell sequencing (PMID 30078709)
- Cdk15: single-cell sequencing (PMID 30078709)
- Chrna1: single-cell sequencing (PMID 30078709)
- Chrna4: single-cell sequencing (PMID 30078709)
- Cldn23: single-cell sequencing (PMID 30078709)
- Cln8: single-cell sequencing (PMID 30078709)
- Cmtm4: single-cell sequencing (PMID 30078709)
- Cnot12: single-cell sequencing (PMID 30078709)
- Col4a2: single-cell sequencing (PMID 30078709)
- Cpxm1: single-cell sequencing (PMID 30078709)
- Creg2: single-cell sequencing (PMID 30078709)
- Csf1: single-cell sequencing (PMID 30078709)
- Cyp2s1: single-cell sequencing (PMID 30078709)
- Cyp46a1: single-cell sequencing (PMID 30078709)
- Cys1: single-cell sequencing (PMID 30078709)
- Dclk1: single-cell sequencing (PMID 30078709)
- Dera (deoxyribose-phosphate aldolase): single-cell sequencing (PMID 30078709)
- Disp3: reported as Ptchd2; single-cell sequencing (PMID 30078709)
- Dlgap2: single-cell sequencing (PMID 30078709)
- Dnah10: single-cell sequencing (PMID 30078709)
- Dock4: single-cell sequencing (PMID 30078709)
- Dok5: single-cell sequencing (PMID 30078709)
- Dpy19l1: single-cell sequencing (PMID 30078709)
- Elovl5: single-cell sequencing (PMID 30078710)
- Ephx4: single-cell sequencing (PMID 30078709)
- Erich1: single-cell sequencing (PMID 30078709)
- F11r: single-cell sequencing (PMID 30078709)
- F2r: single-cell sequencing (PMID 30078709)
- F730043M19Rik: single-cell sequencing (PMID 30078709)
- Fam219aos (family with sequence similarity 219, member A, opposite strand): single-cell sequencing (PMID 30078709)
- Fam78b: single-cell sequencing (PMID 30078709)
- Fbxo40: single-cell sequencing (PMID 30078709)
- Fkbp5: single-cell sequencing (PMID 30078709)
- Fmnl1: single-cell sequencing (PMID 30078709)
- Frat1: single-cell sequencing (PMID 30078709)
- Frat2: single-cell sequencing (PMID 30078709)
- Frmd5: single-cell sequencing (PMID 30078709)
- Ghr: single-cell sequencing (PMID 30078709)
- Gm12992: single-cell sequencing (PMID 30078709)
- Gm15760: single-cell sequencing (PMID 30078709)
- Gnao1: single-cell sequencing (PMID 30078709)
- Golga7b: single-cell sequencing (PMID 30078709)
- Gpr37: single-cell sequencing (PMID 30078709)
- Gxylt2: single-cell sequencing (PMID 30078709)
- Hcn3: single-cell sequencing (PMID 30078709)
- Hmox1: single-cell sequencing (PMID 30078709)
- Hpcal1: single-cell sequencing (PMID 30078709)
- Hydin: single-cell sequencing (PMID 30078709)
- Igfbp3: single-cell sequencing (PMID 30078709)
- Igtp: single-cell sequencing (PMID 30078709)
- Irgm2: single-cell sequencing (PMID 30078709)
- Isoc1 (isochorismatase domain containing 1): single-cell sequencing (PMID 30078709)
- Kcnip4: single-cell sequencing (PMID 30078709)
- Kcnk12: single-cell sequencing (PMID 30078709)
- Kremen1: single-cell sequencing (PMID 30078709)
- Ksr1: single-cell sequencing (PMID 30078709)
- L3hypdh: single-cell sequencing (PMID 30078709)
- Lcp2 (lymphocyte cytosolic protein 2): single-cell sequencing (PMID 30078709)
- Lmcd1: single-cell sequencing (PMID 30078709)
- Lratd1: reported as Fam84a; single-cell sequencing (PMID 30078709)
- Lrfn2: single-cell sequencing (PMID 30078709)
- Lrrc4c: single-cell sequencing (PMID 30078709)
- Lsm11: single-cell sequencing (PMID 30078709)
- Maf: single-cell sequencing (PMID 30078710)
- Mapk4: single-cell sequencing (PMID 30078709)
- Mbd2: single-cell sequencing (PMID 30078709)
- Mdga1 (MAM domain containing glycosylphosphatidylinositol anchor 1): single-cell sequencing (PMID 30078710)
- Me1: single-cell sequencing (PMID 30078709)
- Mical1: single-cell sequencing (PMID 30078709)
- Mturn: single-cell sequencing (PMID 30078709)
- Myl1: single-cell sequencing (PMID 30078709)
- Myo1e: single-cell sequencing (PMID 30078709)
- N4bp3: single-cell sequencing (PMID 30078709)
- Naip2: single-cell sequencing (PMID 30078709)
- Naip5: single-cell sequencing (PMID 30078709)
- Nde1: single-cell sequencing (PMID 30078709)
- Nfib: single-cell sequencing (PMID 30078709)
- Nfkbiz: single-cell sequencing (PMID 30078709)
- Nhsl1: single-cell sequencing (PMID 30078709)
- Nhsl2: single-cell sequencing (PMID 30078709)
- Nr3c1: single-cell sequencing (PMID 30078709)
- Nrcam: single-cell sequencing (PMID 30078709)
- Nrde2: single-cell sequencing (PMID 30078709)
- Obscn: single-cell sequencing (PMID 30078709, 30078710)
- Olfml2b: single-cell sequencing (PMID 30078709)
- Pag1: single-cell sequencing (PMID 30078709)
- Palmd: single-cell sequencing (PMID 30078709)
- Parm1: single-cell sequencing (PMID 30078709)
- Parp9 (poly (ADP-ribose) polymerase family, member 9): single-cell sequencing (PMID 30078709)
- Paxbp1: single-cell sequencing (PMID 30078710)
- Pcdh20: single-cell sequencing (PMID 30078709, 30078710)
- Pced1b: single-cell sequencing (PMID 30078709)
- Pde3b: single-cell sequencing (PMID 30078709)
- Plekhh1: single-cell sequencing (PMID 30078709)
- Plekho1: single-cell sequencing (PMID 30078709)
- Plin2: single-cell sequencing (PMID 30078709)
- Pofut1: single-cell sequencing (PMID 30078709)
- Popdc1: single-cell sequencing (PMID 30078709)
- Por: single-cell sequencing (PMID 30078709)
- Ptprd: single-cell sequencing (PMID 30078709)
- Pygl: single-cell sequencing (PMID 30078709)
- Pygm: single-cell sequencing (PMID 30078709)
- Qki: single-cell sequencing (PMID 30078709)
- Rasd1: single-cell sequencing (PMID 30078709)
- Rassf6: single-cell sequencing (PMID 30078709)
- Rassf8: single-cell sequencing (PMID 30078709)
- Rgs6: single-cell sequencing (PMID 30078709)
- Rhou: single-cell sequencing (PMID 30078709)
- Rilpl1: single-cell sequencing (PMID 30078709)
- Rin2: single-cell sequencing (PMID 30078709)
- Rpp25: single-cell sequencing (PMID 30078709)
- Rsph3b: single-cell sequencing (PMID 30078709)
- Rtl5: reported as Rgag4; single-cell sequencing (PMID 30078709)
- Rxrg: single-cell sequencing (PMID 30078709)
- Sash1: single-cell sequencing (PMID 30078709)
- Sema4g: single-cell sequencing (PMID 30078709)
- Sertm1 (serine rich and transmembrane domain containing 1): single-cell sequencing (PMID 30078709)
- Sh3bgr: single-cell sequencing (PMID 30078709)
- Sh3bgrl: single-cell sequencing (PMID 30078709)
- Slc15a5: single-cell sequencing (PMID 30078709)
- Slc25a13 (solute carrier family 25 (mitochondrial carrier, adenine nucleotide translocator), member 13): single-cell sequencing (PMID 30078709)
- Slc7a2: single-cell sequencing (PMID 30078709)
- Slc7a8: single-cell sequencing (PMID 30078709)
- Smim3: single-cell sequencing (PMID 30078709)
- Snhg4: single-cell sequencing (PMID 30078709)
- Snta1: single-cell sequencing (PMID 30078709)
- Sntb2: single-cell sequencing (PMID 30078709)
- Sox12: single-cell sequencing (PMID 30078709)
- Spred2: single-cell sequencing (PMID 30078709)
- Syndig1: single-cell sequencing (PMID 30078709)
- Syngr1: single-cell sequencing (PMID 30078709)
- Tanc1: single-cell sequencing (PMID 30078709)
- Tbc1d16: single-cell sequencing (PMID 30078709)
- Tcim: reported as 1810011O10Rik; single-cell sequencing (PMID 30078709)
- Tec (tec protein tyrosine kinase): single-cell sequencing (PMID 30078709)
- Them6: single-cell sequencing (PMID 30078709)
- Tiam1: single-cell sequencing (PMID 30078709)
- Tmcc3: single-cell sequencing (PMID 30078709)
- Tmem108: single-cell sequencing (PMID 30078709)
- Tmem132c: single-cell sequencing (PMID 30078709)
- Tmem132e: single-cell sequencing (PMID 30078709)
- Tmem229a (transmembrane protein 229A): single-cell sequencing (PMID 30078709)
- Tmem229b: single-cell sequencing (PMID 30078709)
- Tmem268: reported as 6330416G13Rik; single-cell sequencing (PMID 30078709)
- Tmem65: single-cell sequencing (PMID 30078709)
- Trim24: single-cell sequencing (PMID 30078709)
- Trim54: single-cell sequencing (PMID 30078709)
- Tsen54: single-cell sequencing (PMID 30078709)
- Tspan4: single-cell sequencing (PMID 30078709)
- Tspan9: single-cell sequencing (PMID 30078709)
- Ttc38: single-cell sequencing (PMID 30078709)
- Upp1: single-cell sequencing (PMID 30078709)
- Vldlr (very low density lipoprotein receptor): single-cell sequencing (PMID 30078709)
- Vps8: single-cell sequencing (PMID 30078709)
- Wdr91: single-cell sequencing (PMID 30078709)
- Wscd2 (WSC domain containing 2): single-cell sequencing (PMID 30078709)
- Zfhx3: single-cell sequencing (PMID 30078709)
- Zfp532: single-cell sequencing (PMID 30078709)
- Zfp710: single-cell sequencing (PMID 30078709)
- Zfp804a: single-cell sequencing (PMID 30078710)

Cell Ontology: CL:0011113
Papers: Sensory Neuron Diversity in the Inner Ear Is Shaped by Activity. Cell 2018 (PMID 30078709) | Hair Cell Mechanotransduction Regulates Spontaneous Activity and Spiral Ganglion Subtype Specification in the Auditory System. Cell 2018 (PMID 30078710)
